Curated Gene Ontology annotations of one organism
Evidence codes: ISS sequence or structural similarity

mitochondrial inner membrane (cellular component, GO:0005743)
- mt-cyb (Cytochrome b): located in, ISS

Organism: Rana amurensis
